microRNA set: DCAF8
Species: Homo sapiens
Database: miEAA, miRTarBase mature

microRNAs (61):
hsa-let-7e-5p, hsa-let-7g-5p, hsa-miR-106a-5p, hsa-miR-106b-5p, hsa-miR-1233-5p, hsa-miR-130b-3p, hsa-miR-147a, hsa-miR-17-5p, hsa-miR-18a-5p, hsa-miR-18b-5p, hsa-miR-19b-3p, hsa-miR-20a-5p, hsa-miR-20b-5p, hsa-miR-21-5p, hsa-miR-218-5p, hsa-miR-2681-5p, hsa-miR-26b-5p, hsa-miR-296-3p, hsa-miR-297, hsa-miR-3177-5p, hsa-miR-3200-3p, hsa-miR-3609, hsa-miR-3650, hsa-miR-3691-3p, hsa-miR-3692-5p,
hsa-miR-3911, hsa-miR-3924, hsa-miR-3978, hsa-miR-4422, hsa-miR-4648, hsa-miR-4654, hsa-miR-4709-3p, hsa-miR-4724-3p, hsa-miR-4735-3p, hsa-miR-4769-5p, hsa-miR-511-3p, hsa-miR-5187-5p, hsa-miR-519d-3p, hsa-miR-520g-3p, hsa-miR-520h, hsa-miR-526b-3p, hsa-miR-544a, hsa-miR-548ah-5p, hsa-miR-548p, hsa-miR-567, hsa-miR-6071, hsa-miR-644a, hsa-miR-6507-3p, hsa-miR-651-3p, hsa-miR-6728-5p,
hsa-miR-6738-3p, hsa-miR-6778-5p, hsa-miR-6813-3p, hsa-miR-6828-3p, hsa-miR-6835-3p, hsa-miR-6854-3p, hsa-miR-6867-5p, hsa-miR-877-3p, hsa-miR-93-3p, hsa-miR-93-5p, hsa-miR-937-3p
